negative regulation of antigen receptor-mediated signaling pathway
Homo sapiens, Harmonizome dataset GO Biological Process Annotations

Any process that stops, prevents, or reduces the frequency, rate or extent of signaling pathways initiated by the cross-linking of an antigen receptor on a B- or T cell. (Gene Ontology, GO_0050858)

Link: http://amigo.geneontology.org/amigo/term/GO:0050858
Set type: biological process
Association: gene-biological process associations from curated gene annotations
Measurement: association by literature curation

Genes (17):
- CBLB (Cbl proto-oncogene B)
- CD300A (CD300a molecule)
- DUSP3 (dual specificity phosphatase 3)
- ELF1 (E74 like ETS transcription factor 1)
- FCRL5 (Fc receptor like 5)
- LGALS3 (galectin 3)
- LPXN (leupaxin)
- PAWR (pro-apoptotic WT1 regulator)
- PHPT1 (phosphohistidine phosphatase 1)
- PLCL2 (phospholipase C like 2)
- PRNP (prion protein (Kanno blood group))
- PTPN2 (protein tyrosine phosphatase non-receptor type 2)
- PTPN22 (protein tyrosine phosphatase non-receptor type 22)
- PTPN6 (protein tyrosine phosphatase non-receptor type 6)
- PTPRJ (protein tyrosine phosphatase receptor type J)
- THY1 (Thy-1 cell surface antigen)
- UBASH3A (ubiquitin associated and SH3 domain containing A)
